Dipeptidyl-peptidase 7 (DPP7)
Therapeutic Target Database, patented-recorded target

Gene: DPP7
Synonyms: Quiescent cell proline dipeptidase; QPP; Dipeptidyl peptidase II; Dipeptidyl peptidase 7; Dipeptidyl peptidase 2; Dipeptidyl aminopeptidase II; DPP2; DPP II
EC number: EC 3.4.14.2
Function: Plays an important role in the degradation of some oligopeptides.

Drugs by highest clinical status
Patented: BDBM50382283 (inhibitor); BDBM50434165 (inhibitor); BDBM50434164 (inhibitor); US8470836, 5 (inhibitor); US8470836, 8 (inhibitor); CRWCYVOHVXAEMF-LBPRGKRZSA-N (inhibitor); US8470836, 2 (inhibitor); US8470836, 6 (inhibitor)
Investigative: N4-(4-chlorobenzyl)-2,4-diaminobutanoylpiperidine (inhibitor)
